microRNA set: RNA 3' uridylation (GO:0071076)
Species: Mus musculus
Database: miEAA, GO Annotations indirect mature

microRNAs (13):
- mmu-let-7a-5p
- mmu-let-7c-5p
- mmu-miR-1198-5p
- mmu-miR-125b-5p
- mmu-miR-26a-5p
- mmu-miR-3074-5p
- mmu-miR-324-3p
- mmu-miR-329-3p
- mmu-miR-362-3p
- mmu-miR-370-3p
- mmu-miR-383-5p
- mmu-miR-615-5p
- mmu-miR-717
